Gene set: PMC12311841-CTM2-15-e70424-s001.pdf-104-ZNF618_ZNF618
Species: Homo sapiens
Database: Harmonizome dataset Rummagene Transcription Factor Associations 2026
Study: PMC12311841
Set type: transcription factor
Association: gene-transcription factor associations from automated text-mining of biomedical literature
Measurement: association by text-mining

Genes (16):
- ANO1 (anoctamin 1)
- BET1L (Bet1 golgi vesicular membrane trafficking protein like)
- CCDC91 (coiled-coil domain containing 91)
- FAR2 (fatty acyl-CoA reductase 2)
- FOXO1 (forkhead box O1)
- FUT8 (fucosyltransferase 8)
- GLI1 (GLI family zinc finger 1)
- GRIA4 (glutamate ionotropic receptor AMPA type subunit 4)
- IQSEC3 (IQ motif and Sec7 domain ArfGEF 3)
- JHY (junctional cadherin complex regulator)
- KMT2B (lysine methyltransferase 2B)
- LIPA (lipase A, lysosomal acid type)
- PGM2L1 (phosphoglucomutase 2 like 1)
- PRORP (protein only RNase P catalytic subunit)
- SDS (serine dehydratase)
- XK (X-linked Kx blood group antigen, Kell and VPS13A binding protein)
